neuronal intranuclear inclusion disease
Homo sapiens, Rat Genome Database disease ontology annotations

A neurodegenerative disease that is characterized by a wide range of clinical manifestations, including pyramidal and extrapyramidal symptoms, cerebellar ataxia, cognitive decline and dementia, peripheral neuropathy, and autonomic dysfunction, and that has material basis in heterozygous repeat expansion (CGG) in the 5-prime untranslated region of the NOTCH2NLC gene on chromosome 1q21.

Identifier: DOID:0081294
Synonyms: NIID
Parent terms: is a autosomal dominant disease; is a neurodegenerative disease
Evidence codes: EXP inferred from experiment; IAGP association of genotype and phenotype; IEP expression pattern

Genes annotated directly (2):
- OPTN (optineurin): IEP PMID:22318854
- NOTCH2NLC (notch 2 N-terminal like C): EXP from CTD PMID:31332380; IAGP from OMIM
